selenocystathionine gamma-lyase activity
Homo sapiens, Gene Ontology annotations

Catalysis of the reaction:L-selenocystathionine + H2O = L-selenocysteine + 2-oxobutanoate + NH4+.

Identifier: GO:0098606
Parent terms: is a carbon-sulfur lyase activity
Aspect: molecular function
Evidence codes: IEA electronic annotation

Genes annotated directly (1):
- CTH (cystathionine gamma-lyase): enables, IEA
